Organism: Mus musculus
Source: Gene Ontology annotations
Aspect: biological process
Evidence codes: IDA direct assay; IEA electronic annotation; IEP expression pattern; IGI genetic interaction; IMP mutant phenotype; ISO sequence orthology; ISS sequence or structural similarity

Genes annotated directly (13):
- Cebpb (CCAAT/enhancer binding protein beta): acts upstream of or within, IMP (occurs in mammary gland alveolus; results in acquisition of features of epithelial cell) PMID:10707954
- Elf5 (E74-like factor 5): acts upstream of or within, IGI with Prlr PMID:16469767
- Erbb4 (erb-b2 receptor tyrosine kinase 4): involved in, IMP PMID:16837552
- Smo (smoothened, frizzled class receptor): acts upstream of or within, IMP (occurs in mammary gland; results in acquisition of features of epithelial cell) PMID:17199044
- Irf6 (interferon regulatory factor 6): involved in, IEP PMID:18212048
- Lats1 (large tumor suppressor): involved in, ISS; IEA; ISO
- Zfp703 (zinc finger protein 703): involved in, ISS; IEA; ISO
- Hoxa5 (homeobox A5): acts upstream of or within, IMP (occurs in mammary gland alveolus; results in acquisition of features of epithelial cell) PMID:16607641
- Lbh (limb-bud and heart): involved in, IMP PMID:25655704
- Fgf2 (fibroblast growth factor 2): acts upstream of or within, IDA PMID:1376141
- Ptch1 (patched 1): acts upstream of or within, IMP (occurs in mammary gland epithelium; results in acquisition of features of epithelial cell) PMID:10529434
- Prlr (prolactin receptor): acts upstream of or within, IGI with Elf5 PMID:16469767
- Zfas1 (zinc finger, NFX1-type containing 1, antisense RNA 1): acts upstream of or within, IMP PMID:21460236

Further genes annotated to more specific terms (4):
Hif1a, Foxb1, Foxf1, Id2

GO term: mammary gland epithelial cell differentiation
The process in which a relatively unspecialized epithelial cell becomes a more specialized epithelial cell of the mammary gland.
Identifier: GO:0060644
Parent terms: is a epithelial cell differentiation; part of mammary gland epithelium development
Child terms with annotated genes: epithelial cell differentiation involved in mammary gland alveolus development (4)
